# subapical part of cell

Organism: Gallus gallus
Source: Gene Ontology annotations
Aspect: cellular component
Evidence codes: IEA electronic annotation

The region of a polarized cell that is just below the apical region. For example, in a polarized epithelial cell, the apical region has an exposed surface and lies opposite to the basal lamina that separates the epithelium from other tissue so the subapical region is further from the exposed surface and closer to the basal lamina.

Genes annotated directly (1):
- CROCC (ciliary rootlet coiled-coil, rootletin): located in, IEA

Identifier: GO:0120219
Synonyms: subapical region of cell
Parent terms: is a cellular anatomical structure
